Organism: Homo sapiens
Source: miEAA, miRWalk GO mature

microRNAs (64):
- hsa-miR-21-5p
- hsa-miR-24-3p
- hsa-miR-15b-5p
- hsa-let-7d-5p
- hsa-miR-520h
- hsa-miR-503-5p
- hsa-miR-126-3p
- hsa-miR-29b-3p
- hsa-miR-9-5p
- hsa-miR-302d-3p
- hsa-miR-454-3p
- hsa-miR-215-5p
- hsa-miR-132-3p
- hsa-miR-33a-5p
- hsa-miR-125a-5p
- hsa-miR-324-5p
- hsa-miR-134-5p
- hsa-miR-16-5p
- hsa-miR-147a
- hsa-miR-26b-5p
- hsa-miR-335-5p
- hsa-miR-361-5p
- hsa-miR-383-5p
- hsa-miR-133a-3p
- hsa-miR-423-3p
- hsa-miR-378a-5p
- hsa-miR-106b-5p
- hsa-miR-504-5p
- hsa-miR-146b-3p
- hsa-miR-192-5p
- hsa-miR-20a-5p
- hsa-miR-373-3p
- hsa-miR-20b-5p
- hsa-miR-330-3p
- hsa-miR-34a-5p
- hsa-miR-372-3p
- hsa-let-7b-5p
- hsa-miR-1-3p
- hsa-miR-100-5p
- hsa-miR-34b-5p
- hsa-miR-17-5p
- hsa-miR-106a-5p
- hsa-miR-30a-5p
- hsa-miR-210-3p
- hsa-miR-107
- hsa-miR-29c-3p
- hsa-miR-200b-3p
- hsa-miR-520g-3p
- hsa-miR-145-5p
- hsa-miR-205-5p
- hsa-miR-200c-3p
- hsa-miR-424-5p
- hsa-miR-378a-3p
- hsa-miR-101-3p
- hsa-miR-140-5p
- hsa-miR-195-5p
- hsa-miR-150-5p
- hsa-miR-34b-3p
- hsa-miR-15a-5p
- hsa-miR-130b-3p
- hsa-miR-128-3p
- hsa-miR-19b-3p
- hsa-miR-93-5p
- hsa-miR-375-3p

microRNA set: GO0031954 positive regulation of protein autophosphorylation
